Compounds and their targets, DGIdb
Organism: Homo sapiens
Each line gives the genes, then the name.

NFE2L2 (DTC); APEX1 (DTC) -> METHANESULFONIC ACID METHYL ESTER
NFE2L2 (DTC); AR (DTC) -> NSC-747261
NFE2L2 (DTC); AR (DTC) -> FENAMIDONE
NFE2L2 (DTC); AR (DTC) -> FENHEXAMID
NFE2L2 (DTC); AR (DTC) -> PENTACHLORONITROBENZENE
NFE2L2 (DTC); AR (DTC) -> TETRADIFON
NFE2L2 (DTC); AR (DTC) -> DIELDRIN
NFE2L2 (DTC); AR (DTC) -> TILIQUINOL
NFE2L2 (DTC); AR (DTC) -> TRIFLUMIZOLE
NFE2L2 (DTC); AR (DTC) -> CHLOROPHACINONE
NFE2L2 (DTC); AR (DTC) -> ISOFLUPREDONE ACETATE
NFE2L2 (DTC); AR (DTC) -> 1,2-DINITRO-BENZENE
NFE2L2 (DTC); AR (DTC) -> FENBUCONAZOLE
NFE2L2 (DTC); AR (DTC) -> PHENOXYCARB
NFE2L2 (DTC); AR (DTC) -> ISOFENPHOS
NFE2L2 (DTC); AR (DTC) -> 4-PHENYLPHENOL
NFE2L2 (DTC); AR (DTC) -> FENPYROXYMATE
NFE2L2 (DTC); AR (DTC) -> OXYQUINOLINE SULFATE
NFE2L2 (DTC); AR (DTC) -> NITROFEN
NFE2L2 (DTC); AR (DTC); CYP3A4 (DTC) -> FIPEXIDE HYDROCHLORIDE
NFE2L2 (DTC); AR (DTC); ESR1 (DTC) -> TRIS(2,3-DIBROMOPROPYL)PHOSPHATE
NFE2L2 (DTC); AR (DTC); NR3C1 (agonist; ChEMBL) -> PREDNISOLONE ACETATE
NFE2L2 (DTC); AR (DTC); NR3C2 (inhibitor; ChEMBL) -> CANRENONE
NFE2L2 (DTC); AR (DTC); PPARD (DTC) -> BIFENAZATE
NFE2L2 (DTC); AR (DTC); VDR (DTC) -> MELENGESTROL ACETATE
NFE2L2 (DTC); ATAD5 (DTC) -> TCMDC-125756
NFE2L2 (DTC); ATXN2 (DTC); APAF1 (DTC) -> DNDI1417692
NFE2L2 (DTC); CFTR (activator; GuideToPharmacology) -> UCCF-029
NFE2L2 (DTC); CHRM1 (inhibitor; ChEMBL); CHRM3 (inhibitor; ChEMBL) -> OXYPHENONIUM BROMIDE
NFE2L2 (DTC); COX8A (TTD) -> MORNIFLUMATE
NFE2L2 (DTC); CYP3A4 (DTC); ALDH1A1 (DTC) -> METHYSTICIN
NFE2L2 (DTC); CYP3A4 (DTC); PPARA (DTC) -> 2,4,6-TRIBROMOPHENOL
NFE2L2 (DTC); EHMT2 (DTC) -> GNF-PF-5478
NFE2L2 (DTC); EHMT2 (DTC) -> 2-[(FORMYL-HYDROXY-AMINO)-METHYL]-HEPTANOIC ACID [1-(2-HYDROXYMETHYL-PYRROLIDINE-1-CARBONYL)-2-METHYL-PROPYL]-AMIDE
NFE2L2 (DTC); GLP1R (DTC); ATAD5 (DTC) -> CYCLOASPEPTIDE A
NFE2L2 (DTC); GMNN (DTC) -> EUPAROTIN ACETATE
NFE2L2 (DTC); GMNN (DTC) -> SJ000032150
NFE2L2 (DTC); GMNN (DTC); KDM4A (DTC) -> DNDI1416924
NFE2L2 (DTC); HIF1A (DTC) -> HYDROCORTISONE 21-OCTANOATE
NFE2L2 (DTC); HSD17B10 (DTC) -> 2-AMINOBIPHENYL
